Organism: Candida albicans SC5314
Source: Gene Ontology annotations
Aspect: molecular function
Evidence codes: IBA biological aspect of ancestor; IDA direct assay; IEA electronic annotation; IGI genetic interaction; IMP mutant phenotype; ISA sequence alignment; ISM sequence model; ISS sequence or structural similarity; NAS non-traceable author statement

Genes annotated directly (18):
- CAALFM_C401300WA (Nem1-Spo7 phosphatase catalytic subunit): enables, IBA
- CDC14 (phosphoprotein phosphatase): enables, IBA
- GLC7: enables, NAS PMID:15387822; IBA
- LTP1 (tyrosine protein phosphatase): enables, IEA
- PPG1 (putative serine/threonine-protein kinase): enables, IDA PMID:25326520; IMP PMID:25326520; IBA
- PPH21 (phosphoprotein phosphatase 2A catalytic subunit): enables, IDA PMID:26991697; IBA
- PPH3 (phosphoprotein phosphatase PP4 catalytic subunit): enables, IBA
- PPT1: enables, NAS PMID:15387822; IBA
- PPZ1 (salt homeostasis regulator): enables, IDA PMID:27578752; IBA
- PTC1 (type 2C protein phosphatase): enables, ISA PMID:18708562; IBA
- PTC2 (type 2C protein phosphatase): enables, IDA PMID:20641018; IBA
- PTC4 (type 2C protein phosphatase): enables, IDA PMID:20014041; IBA
- PTC6 (type 2C protein phosphatase): enables, IDA PMID:20033882; IBA
- PTC7 (type 2C protein phosphatase): enables, IDA PMID:11734222; ISS PMID:11734222; IBA
- PTC8 (Ptc8p): enables, ISA PMID:19049858; ISM PMID:19049858; IBA
- SAL6 (Sal6p): enables, IEA; IBA
- SIT4: enables, IGI with SGD:S000002205 PMID:14731272; ISS PMID:14731272; IBA
- TPD3 (protein phosphatase 2A structural subunit): contributes to, IDA PMID:26991697; IGI PMID:26991697

Further genes annotated to more specific terms (5):
- SSU72 (RNA polymerase II subunit A C-terminal domain phosphatase)
- CAALFM_C600700CA (RNA polymerase II subunit B1 CTD phosphatase)
- CAALFM_C307460WA
- CMP1 (calcineurin catalytic subunit A)
- PTC5 (type 2C protein phosphatase)

GO term: protein serine/threonine phosphatase activity
Catalysis of the reaction: protein serine phosphate + H2O = protein serine + phosphate, and protein threonine phosphate + H2O = protein threonine + phosphate.
Identifier: GO:0004722
Synonyms: serine/threonine specific protein phosphatase activity
Parent terms: is a phosphoprotein phosphatase activity
Child terms with annotated genes: calcium-dependent protein serine/threonine phosphatase activity (1); [pyruvate dehydrogenase (acetyl-transferring)]-phosphatase activity (1); RNA polymerase II CTD heptapeptide repeat phosphatase activity (3)
